# CYCLOPENTYLADENOSINE

Organism: Homo sapiens
Source: Harmonizome dataset DGIdb Drug Targets 2026
Set type: drug
Association: protein-drug associations by data aggregation and curation
Measurement: association by data aggregation

Genes (7):
- RXFP2 (relaxin family peptide receptor 2)
- ADORA3 (adenosine A3 receptor)
- RXFP1 (relaxin family peptide receptor 1)
- AVPR1B (arginine vasopressin receptor 1B)
- ADORA2B (adenosine A2b receptor)
- ADORA1 (adenosine A1 receptor)
- ADORA2A (adenosine A2a receptor)

Link: https://dgidb.org/results?searchType=drug&searchTerms=CYCLOPENTYLADENOSINE
